# mild

Organism: Homo sapiens
Source: Harmonizome dataset GeneRIF Biological Term Annotations
Set type: biological term
Association: gene-biological term associations from literature-supported statements describing functions of genes
Measurement: association by literature curation

Genes (514):
ABCA3, ABCA4, ABCC8, ACADVL, ACAN, ACAT1, ACE, ACE2, ACO2, ACVR1, ADA, ADAM12, ADIPOQ, ADIPOR1, ADIPOR2, ADORA2A, ADPGK, ADSL, AGL, AGT, ALG6, ALOX12B, ALPL, AMY1A, ANXA1,
ANXA2, AP4M1, APC, APCS, APOA1, APOE, APOL1, APP, AQP2, AR, ARX, ASPN, ATM, ATP2A2, ATP6V1B1, ATP7A, ATR, AURKA, AVP, B9D1, BACE1, BAD, BANP, BAX, BBC3,
BBS1, BCHE, BCL2, BDKRB2, BDNF, BEST1, BIRC5, BLVRA, BTK, C9orf72, CA2, CA8, CACNA1A, CASP1, CASP3, CASR, CAVIN1, CBS, CCL2, CCL7, CCNB1, CCND1, CD14, CD274, CD36,
CDH15, CDKL3, CDKN2A, CDON, CEP250, CFTR, CGB3, CHAT, CHRNA7, CLCN1, CLDN19, CLU, COL11A2, COL17A1, COL1A1, COL1A2, COL2A1, COL4A3, COL4A5, COL6A3, COL7A1, COMT, CRBN, CREBBP, CRP,
CRYAA, CRYAB, CSF1, CSF3, CST3, CXCL8, CXCL9, CYBB, CYP19A1, CYP1B1, CYP21A2, CYP2C9, CYP2D6, CYP4F2, D2HGDH, DBH, DBN1, DCAF8, DDB1, DES, DGUOK, DLG4, DMD, DMPK, DNM2,
DRD2, DSPP, DYSF, EEF2K, EGR2, ENG, ENO2, EPCAM, EPM2A, EPO, ERCC1, ERCC2, ESR1, ETFDH, EXOSC3, F10, F13A1, F3, F5, F7, F8, F9, FABP3, FASLG, FBN1,
FCGR3A, FCGR3B, FCN2, FGA, FGF2, FGFR2, FGFR3, FHIT, FKRP, FKTN, FLG, FLI1, FLT1, FLT3, FMO3, FOXC2, FSTL3, FTL, FTO, FZD4, G6PD, GABRG3, GATA1, GATA2, GBA1,
GCK, GCLC, GDAP1, GDF5, GFAP, GGT1, GHR, GJB1, GJB2, GJB6, GJC2, GLDC, GLI2, GLRA1, GNAO1, GNAS, GNB3, GNE, GNMT, GNRH1, GPT, GRK2, GRK5, GRN, GSK3B,
GSTM1, GSTP1, GUCY2D, GYPA, GYPB, HAMP, HAVCR1, HBA1, HBA2, HBB, HBBP1, HBE1, HEY1, HFE, HGF, HIF1A, HK1, HLA-DPB1, HMGB1, HNF4A, HPRT1, HSD11B1, HSD11B2, HSF1, HSPA1A,
HSPA8, HTR2A, ICAM1, IDH1, IDS, IFITM3, IFNL3, IGF1, IHH, IL10, IL10RA, IL10RB, IL16, IL17A, IL1A, IL1B, IL1R1, IL4, IL5, IL6, INHA, INSIG1, INSR, ITPR1, KCNE1,
KCNH2, KCNJ11, KCNJ2, KCNJ5, KCNQ1, KCNQ2, KDR, KIRREL3, KIT, KRT1, KRT10, KRT8, LAMA2, LAMA3, LBR, LCN2, LEP, LGALS3, LGALS8, LHCGR, LIPC, LMNA, LPIN1, LPIN2, LPIN3,
LPL, LRP5, LRP8, LUM, MAOA, MAPK1, MAPT, MBTPS2, MCM3AP, MDM2, MECP2, MEFV, METTL23, MFN2, MICA, MIF, MIR122, MIR141, MIR144, MIR223, MIR29A, MIR34C, MIR499A, MITF, MKI67,
MKS1, MMP3, MMP9, MMUT, MPL, MPO, MPZ, MSTN, MSX1, MT-CO1, MT-TE, MTHFR, MUTYH, MYH9, MYO7A, NCR3, NEFH, NEWENTRY, NF1, NFE2L2, NFKBIL1, NGF, NHLRC1, NKX2-5, NOD2,
NOS3, NPHS2, NPPB, NPR2, NR0B1, NR0B2, NR2E3, NR5A1, NRXN1, OCA2, OCRL, OPN1SW, OPRD1, OTOG, OTOGL, P2RY12, PAFAH1B1, PAH, PANK2, PARG, PAX2, PAX8, PCARE, PCBD1, PDCD1,
PDHA1, PER1, PEX12, PEX16, PEX6, PGF, PHF6, PHKA1, PHOX2B, PIGO, PIN1, PKM, PLP1, PML, PMP22, PNPLA2, POMT2, PON1, PRKCA, PRL, PRND, PRNP, PROC, PRPF8, PRPH2,
PRPS1, PRRT2, PRSS1, PTEN, PTGS2, PTPN11, PTX3, RAB27A, RAB4A, RAB5A, RAB7A, RBBP8, RCOR3, RDH12, RIGI, RNASE3, ROR2, RP1, RPE65, RPS6KA3, RS1, RUNX1, RYR1, S100A12, S100A8,
S100A9, S100B, SCN1A, SCN2A, SCN5A, SEC23A, SECISBP2, SENP3, SERPINA3, SERPINC1, SERPINE1, SERPINF1, SETBP1, SGCA, SIGMAR1, SLC26A2, SLC2A2, SLC40A1, SLC45A2, SLC6A4, SLCO1B1, SLCO1B3, SMARCAL1, SMC1A, SMC3,
SMN2, SMS, SNCA, SNRNP70, SOCS1, SOCS3, SOD1, SORL1, SOX5, SOX9, SPAST, SPINK5, SPP1, SPRED1, SPRY2, STIM2, STRC, STXBP1, SUMO2, SUMO3, SYNGR1, SZT2, TACR1, TARDBP, TBX5,
TERC, TERT, TF, TFAP2A, TFPI, TFRC, TGFB1, TGM1, TH, TIMM8A, TIRAP, TLR2, TLR4, TLR7, TLR9, TMC8, TNF, TNFRSF13B, TNFRSF1A, TNFRSF1B, TNFRSF4, TNFSF10, TNFSF4, TNNT2, TP53,
TP63, TPH2, TPM2, TPP1, TRIM28, TRPS1, TRPV4, TSC1, TSC2, TSHR, TSPAN12, TSPO, TSPY1, TTPA, TTR, TUBB4A, TWNK, TXN, TYR, TYRP1, UBQLN1, UBR1, UCHL1, UCP2, UGT1A1,
UMOD, VCAM1, VDR, VEGFA, VIP, VPS33B, VWF, WNT10A, WNT7A, WT1, XRCC1, YARS2, YWHAE, ZEB2
